Disease: retinitis pigmentosa 18
Species: Homo sapiens
Database: GenCC gene-disease validity submissions
Identifier: MONDO:0011075

Genes (1):
- PRPF3 (pre-mRNA processing factor 3): moderate (autosomal dominant, Ambry Genetics); definitive (autosomal dominant, ClinGen) PMID:11773002 PMID:17517693; strong (autosomal dominant, Labcorp Genetics (formerly Invitae)) PMID:11773002 PMID:15085354; definitive (autosomal dominant, G2P); 1 more
